Organism: Arabidopsis thaliana
Source: AGRIS AtRegNet

Unconfirmed direct targets, activated (1):
ADH1

Unconfirmed direct targets, activated, PMID 12509522 (1):
RD22

Transcription factor: MYB2 (AT2G47190)
